Gene set: H3K4me2_skeletal muscle myoblast_hg19_1
Species: Homo sapiens
Database: Harmonizome dataset ENCODE Histone Modification Site Profiles
Set type: histone modification site profile
Association: gene-histone modification site profile associations by modification of histone near gene in cell line
Measurement: histone DNA-binding by ChIP-seq

Genes (2163):
A2M A4GALT AAA1 AAAS AACS AADAT AAGAB AAK1 AAMDC AAMP AANAT AAR2 AARD AARS1 AARS2 AARSD1 AASDH AASDHPPT AASS AATF ABAT ABCA1 ABCA11P ABCA12 ABCA17P
ABCA2 ABCA3 ABCA5 ABCA7 ABCA8 ABCB10 ABCB4 ABCB6 ABCB7 ABCB8 ABCB9 ABCC1 ABCC10 ABCC2 ABCC3 ABCC4 ABCC5 ABCD1 ABCD2 ABCD3 ABCD4 ABCE1 ABCF2 ABCF3 ABCG2
ABCG4 ABHD1 ABHD10 ABHD11 ABHD12 ABHD13 ABHD14A ABHD14A-ACY1 ABHD14B ABHD15 ABHD16B ABHD17A ABHD17B ABHD17C ABHD18 ABHD2 ABHD3 ABHD4 ABHD5 ABHD6 ABHD8 ABI1 ABI2 ABI3 ABI3BP
ABL1 ABL2 ABLIM1 ABLIM2 ABLIM3 ABR ABRA ABRACL ABT1 ABTB1 ABTB2 ABTB3 ACAA1 ACAA2 ACACA ACAD10 ACAD11 ACAD8 ACAD9 ACADL ACADM ACADS ACADSB ACAN ACAP2
ACAP3 ACAT1 ACAT2 ACBD3 ACBD4 ACBD5 ACBD6 ACBD7 ACCS ACD ACE ACER2 ACER3 ACHE ACIN1 ACKR3 ACLY ACMSD ACO1 ACO2 ACOT11 ACOT12 ACOT13 ACOT2 ACOT4
ACOT7 ACOT8 ACOT9 ACOX1 ACOX2 ACOX3 ACP1 ACP2 ACP3 ACP6 ACSF2 ACSF3 ACSL1 ACSL3 ACSL4 ACSL5 ACSL6 ACSM3 ACSS1 ACSS2 ACSS3 ACTA1 ACTA2 ACTB ACTC1
ACTG1 ACTL6A ACTMAP ACTN2 ACTN3 ACTR10 ACTR1A ACTR1B ACTR2 ACTR3B ACTR3C ACTR5 ACTR6 ACTR8 ACTRT3 ACVR1 ACVR1B ACVR1C ACVR2A ACVR2B ACVRL1 ACY1 ACY3 ACYP1 ACYP2
ADA ADAM11 ADAM15 ADAM17 ADAM19 ADAM22 ADAM23 ADAM32 ADAM33 ADAM9 ADAMTS10 ADAMTS12 ADAMTS14 ADAMTS15 ADAMTS16 ADAMTS17 ADAMTS19 ADAMTS2 ADAMTS20 ADAMTS3 ADAMTS4 ADAMTS7 ADAMTS8 ADAMTS9 ADAMTSL3
ADAMTSL4 ADAMTSL5 ADAP1 ADAP2 ADAR ADAT1 ADAT2 ADAT3 ADCK1 ADCK2 ADCK5 ADCY1 ADCY2 ADCY3 ADCY4 ADCY5 ADCY6 ADCY8 ADD1 ADGB ADGRA2 ADGRA3 ADGRB2 ADGRB3 ADGRD1
ADGRD2 ADGRE5 ADGRF3 ADGRG2 ADGRG6 ADGRL1 ADGRL2 ADGRL4 ADGRV1 ADH5 ADHFE1 ADI1 ADIPOR1 ADIPOR2 ADIRF ADISSP ADK ADM ADM2 ADNP ADNP2 ADO ADORA1 ADORA2A-AS1 ADORA2B
ADORA3 ADPGK ADPRH ADPRM ADPRS ADRA1A ADRA1B ADRA1D ADRA2A ADRA2B ADRA2C ADRB1 ADRB3 ADRM1 ADSL ADSS1 ADSS2 AEBP1 AEBP2 AEN AFAP1 AFAP1L1 AFAP1L2 AFF1 AFF2
AFF4 AFG3L1P AFG3L2 AFMID AFTPH AGA AGAP1 AGAP11 AGBL2 AGBL3 AGBL4 AGBL5 AGFG1 AGFG2 AGGF1 AGK AGL AGMAT AGO1 AGO2 AGO3 AGO4 AGPAT1 AGPAT2 AGPAT3
AGPAT4 AGPAT5 AGRN AGT AGTPBP1 AGTR1 AGTRAP AGXT AHCTF1 AHCY AHCYL1 AHCYL2 AHI1 AHNAK2 AHSA1 AHSA2P AHSG AHSP AICDA AIDA AIF1L AIFM1 AIFM2 AIFM3 AIG1
AIMP1 AIMP2 AIP AIRE AIRIM AK1 AK2 AK3 AK4 AK5 AK7 AK8 AK9 AKAIN1 AKAP1 AKAP10 AKAP11 AKAP12 AKAP13 AKAP17A AKAP19 AKAP5 AKAP7 AKAP8 AKAP8L
AKAP9 AKIRIN1 AKNAD1 AKR1A1 AKR1B1 AKR1B10 AKR1B15 AKR1C1 AKR1C2 AKR1C3 AKR1E2 AKR7A2 AKR7A3 AKT1 AKT1S1 AKT2 AKT3 AKTIP ALAD ALAS1 ALCAM ALDH16A1 ALDH18A1 ALDH1A2 ALDH1A3
ALDH1B1 ALDH1L1 ALDH1L2 ALDH2 ALDH3A2 ALDH4A1 ALDH5A1 ALDH6A1 ALDH7A1 ALDH9A1 ALDOA ALDOC ALG1 ALG10 ALG10B ALG11 ALG12 ALG13 ALG14 ALG2 ALG3 ALG5 ALG6 ALG8 ALG9
ALK ALKBH1 ALKBH2 ALKBH3 ALKBH4 ALKBH6 ALKBH7 ALKBH8 ALLC ALMS1 ALPK1 ALPL ALS2CL ALX1 ALX4 ALYREF AMACR AMBRA1 AMD1 AMDHD1 AMER1 AMER2 AMFR AMIGO1 AMIGO3
AMMECR1L AMN AMN1 AMOT AMOTL1 AMPD1 AMPD2 AMPD3 AMPH AMT AMZ2 AMZ2P1 ANAPC1 ANAPC10 ANAPC11 ANAPC13 ANAPC15 ANAPC16 ANAPC2 ANAPC4 ANAPC5 ANAPC7 ANG ANGEL1 ANGEL2
ANGPT1 ANGPTL1 ANGPTL2 ANGPTL4 ANGPTL5 ANGPTL7 ANK1 ANK2 ANK3 ANKAR ANKDD1A ANKEF1 ANKFY1 ANKH ANKHD1 ANKHD1-EIF4EBP3 ANKIB1 ANKLE1 ANKLE2 ANKMY1 ANKMY2 ANKRA2 ANKRD11 ANKRD12 ANKRD13A
ANKRD13C ANKRD13D ANKRD16 ANKRD17 ANKRD18A ANKRD18B ANKRD18DP ANKRD19P ANKRD2 ANKRD20A5P ANKRD22 ANKRD24 ANKRD26 ANKRD27 ANKRD28 ANKRD29 ANKRD30BL ANKRD31 ANKRD33 ANKRD33B ANKRD34B ANKRD34C ANKRD35 ANKRD36 ANKRD36B
ANKRD36BP2 ANKRD37 ANKRD39 ANKRD40 ANKRD42 ANKRD44 ANKRD45 ANKRD46 ANKRD49 ANKRD50 ANKRD52 ANKRD53 ANKRD54 ANKRD55 ANKRD6 ANKRD63 ANKRD9 ANKS1A ANKS1B ANKS3 ANKS6 ANKZF1 ANO10 ANO2 ANO3
ANO4 ANO5 ANO6 ANO8 ANO9 ANOS1 ANP32A ANP32B ANP32E ANPEP ANTXR2 ANXA1 ANXA11 ANXA2R ANXA3 ANXA4 ANXA7 AOC3 AOPEP AP1AR AP1B1 AP1G1 AP1G2 AP1M1 AP1S1
AP1S2 AP1S3 AP2A1 AP2A2 AP2B1 AP2M1 AP2S1 AP3B1 AP3B2 AP3D1 AP3M1 AP3M2 AP3S1 AP3S2 AP4B1 AP4E1 AP4M1 AP4S1 AP5M1 AP5S1 AP5Z1 APAF1 APBA1 APBA3 APBB1
APBB3 APC APCDD1 APCDD1L APEH APEX1 APEX2 APH1A APH1B API5 APIP APLF APLN APLNR APLP1 APLP2 APMAP APOA1 APOA2 APOA5 APOB APOBEC2 APOBEC3B APOBEC3C APOBEC3D
APOBEC3F APOBEC3G APOC1 APOC1P1 APOF APOL1 APOL6 APOM APOO APOOL APPBP2 APPL1 APPL2 APRT APTX AQP11 AQP3 AQP5 AQR ARAF ARAP1 ARAP2 ARAP3 ARC ARCN1
AREL1 ARF3 ARF4 ARFGAP1 ARFGAP2 ARFGAP3 ARFGEF1 ARFGEF2 ARFGEF3 ARFIP1 ARFIP2 ARFRP1 ARG2 ARGLU1 ARHGAP1 ARHGAP10 ARHGAP11A ARHGAP11B ARHGAP12 ARHGAP17 ARHGAP19 ARHGAP19-SLIT1 ARHGAP20 ARHGAP21 ARHGAP22
ARHGAP23 ARHGAP26 ARHGAP29 ARHGAP31 ARHGAP33 ARHGAP35 ARHGAP4 ARHGAP40 ARHGAP42 ARHGAP44 ARHGAP5 ARHGAP5-AS1 ARHGAP6 ARHGDIA ARHGEF1 ARHGEF10 ARHGEF10L ARHGEF11 ARHGEF18 ARHGEF25 ARHGEF26 ARHGEF26-AS1 ARHGEF28 ARHGEF3 ARHGEF37
ARHGEF38 ARHGEF39 ARHGEF40 ARHGEF6 ARHGEF7 ARHGEF9 ARID1B ARID2 ARID3A ARID3B ARID3C ARID4A ARID4B ARID5A ARID5B ARIH1 ARIH2 ARIH2OS ARK2N ARL1 ARL10 ARL13B ARL14EP ARL15 ARL16
ARL2 ARL2-SNX15 ARL2BP ARL3 ARL4C ARL4D ARL5A ARL5B ARL5C ARL6 ARL6IP1 ARL6IP4 ARL6IP5 ARL6IP6 ARL8A ARL8B ARL9 ARMC1 ARMC10 ARMC2 ARMC3 ARMC6 ARMC7 ARMC8 ARMC9
ARMCX1 ARMCX2 ARMCX3 ARMCX4 ARMCX5 ARMCX5-GPRASP2 ARMCX6 ARMH1 ARMH3 ARMH4 ARNT ARNT2 ARPC1B ARPC3 ARPC4 ARPC4-TTLL3 ARPC5L ARPIN ARPIN-AP3S2 ARPP19 ARPP21 ARRB1 ARRB2 ARRDC1 ARRDC1-AS1
ARRDC2 ARRDC4 ARSA ARSB ARSD ARSG ARSI ARSJ ARSK ARSL ART3 ART4 ART5 ARTN ARV1 ARVCF ARX AS3MT ASAH1 ASAH2B ASAP1 ASAP1-IT1 ASAP3 ASB1 ASB13
ASB15 ASB16 ASB16-AS1 ASB18 ASB2 ASB3 ASB6 ASB7 ASB8 ASB9 ASCC1 ASCC2 ASCC3 ASCL1 ASF1A ASF1B ASGR1 ASH1L ASH2L ASIC1 ASIC3 ASIC4 ASL ASNS ASNSD1
ASPHD1 ASPHD2 ASPN ASPSCR1 ASRGL1 ASS1 ASTE1 ASTN1 ASTN2 ASXL1 ASXL2 ASXL3 ATAD1 ATAD2 ATAD2B ATAD3A ATAD3B ATAD5 ATE1 ATF1 ATF2 ATF3 ATF4 ATF5 ATF6
ATF6B ATF7 ATF7IP ATF7IP2 ATG10 ATG101 ATG12 ATG13 ATG14 ATG16L1 ATG16L2 ATG2A ATG2B ATG3 ATG4A ATG4B ATG4C ATG4D ATG5 ATG7 ATG9A ATG9B ATIC ATL2 ATL3
ATM ATMIN ATOH1 ATOH7 ATOX1 ATP10A ATP10D ATP11A ATP11B ATP11C ATP13A1 ATP13A2 ATP13A3 ATP1A1-AS1 ATP1A2 ATP1A3 ATP1B2 ATP1B3 ATP1B4 ATP2A1 ATP2A2 ATP2A3 ATP2B2 ATP2B3 ATP2B4
ATP2C1 ATP5F1A ATP5F1B ATP5F1C ATP5F1D ATP5F1E ATP5IF1 ATP5MC1 ATP5MC2 ATP5MC3 ATP5ME ATP5MF ATP5MF-PTCD1 ATP5MG ATP5MGL ATP5MJ ATP5PB ATP5PD ATP5PF ATP5PO ATP6AP1 ATP6AP2 ATP6V0A1 ATP6V0A2 ATP6V0CP3
ATP6V0D1 ATP6V0E1 ATP6V0E2 ATP6V1A ATP6V1C1 ATP6V1C2 ATP6V1D ATP6V1E1 ATP6V1E2 ATP6V1F ATP6V1G1 ATP6V1G2 ATP6V1H ATP7A ATP7B ATP8A1 ATP8A2 ATP8B1 ATP8B2 ATP8B3 ATP9A ATP9B ATPAF1 ATPAF2 ATR
ATRAID ATRIP ATRN ATRNL1 ATRX ATXN10 ATXN1L ATXN2 ATXN2L ATXN3 ATXN7 ATXN7L1 ATXN7L2 ATXN7L3 ATXN7L3B AUH AUNIP AUP1 AURKA AURKAIP1 AURKB AUTS2 AVEN AVIL AVL9
AVPI1 AVPR1A AVPR1B AVPR2 AXDND1 AXIN1 AXIN2 AZGP1P1 AZI2 AZIN1 AZIN2 B2M B3GALNT1 B3GALNT2 B3GALT2 B3GALT5-AS1 B3GALT6 B3GAT2 B3GAT3 B3GLCT B3GNT1 B3GNT2 B3GNT4 B3GNT5 B3GNT8
B3GNT9 B4GALNT1 B4GALNT2 B4GALNT3 B4GALNT4 B4GALT2 B4GALT3 B4GALT4 B4GALT5 B4GALT6 B4GALT7 B9D1 B9D2 BABAM1 BABAM2 BACC1 BACE1 BACE2 BACH2 BAD BAG1 BAG4 BAG5 BAHD1 BAIAP2L1
BAIAP3 BAK1 BAMBI BANF1 BANK1 BANP BAP1 BARD1 BARHL1 BARHL2 BARX1 BARX2 BATF2 BATF3 BAX BAZ1A BAZ1B BBIP1 BBLN BBOF1 BBS1 BBS10 BBS12 BBS2 BBS4
BBS5 BBS7 BBS9 BBX BCAM BCAN BCAP29 BCAP31 BCAS2 BCAS3 BCAS4 BCAT2 BCCIP BCDIN3D BCKDHA BCKDHB BCKDK BCL10 BCL11A BCL11B BCL2 BCL2A1 BCL2L10 BCL2L11 BCL2L12
BCL2L13 BCL2L2 BCL2L2-PABPN1 BCL7A BCL7B BCL7C BCL9 BCLAF1 BCO1 BCO2 BCOR BCR BCRP2 BCS1L BDH2 BDKRB1 BDKRB2 BDNF BDNF-AS BDP1 BEAN1 BECN1 BEGAIN BEND3 BEND4
BEND5 BEND6 BEND7 BEST1 BEST3 BEST4 BET1 BET1L BEX1 BEX2 BEX4 BEX5 BFAR BFSP1 BGLAP BGN BHLHA9 BHLHE22 BHLHE41 BHMT2 BICC1 BICD1 BICD2 BICDL1 BICDL3P
BID BIK BIN3 BIRC2 BIRC3 BIRC5 BIRC6 BIVM BIVM-ERCC5 BLCAP BLID BLM BLMH BLOC1S2 BLOC1S3 BLOC1S4 BLOC1S5 BLOC1S5-TXNDC5 BLOC1S6 BLVRA BLVRB BLZF1 BMAL1 BMAL2 BMERB1
BMI1 BMP2 BMP2K BMP3 BMP6 BMP8A BMP8B BMPER BMPR1A BMPR1B BMPR2 BMS1 BMS1P4 BNC1 BNIP1 BNIP2 BNIP3 BNIP3L BOC BOD1 BOD1L1 BOK BOK-AS1 BOLA1 BOLA3
BOLA3-DT BOLL BOP1 BORA BORCS6 BORCS7 BORCS7-ASMT BPGM BPHL BPNT1 BPTF BRAF BRAP BRAT1 BRCA1 BRCA2 BRCC3 BRD1 BRD4 BRD7 BRD8 BRD9 BRF1 BRF2 BRI3BP
BRINP1 BRINP2 BRINP3 BRIP1 BRIX1 BRK1 BRME1 BRMS1 BRMS1L BROX BRPF1 BRPF3 BRSK1 BRSK2 BRWD1 BRWD1-AS1 BRWD3 BSCL2 BSDC1 BSN BSN-DT BSPRY BST1 BST2 BTAF1
BTBD10 BTBD19 BTBD2 BTBD3 BTBD6 BTBD7 BTBD8 BTBD9 BTC BTD BTF3 BTF3L4 BTG2 BTG3 BTG4 BTN1A1 BTN2A1 BTN2A2 BTN2A3P BTN3A1 BTN3A2 BTN3A3 BTRC BUB1 BUB1B
BUD13 BUD31 BYSL BZW1 BZW2 C10orf53 C10orf67 C10orf71 C10orf88 C10orf95 C11orf24 C11ORF48 C11orf52 C11orf58 C11orf65 C11orf71 C11orf87 C11orf91 C11orf96 C12orf42 C12orf43 C12orf56 C12orf57 C12orf60 C12orf71
C14orf119 C14orf132 C14orf39 C14orf93 C15orf40 C15orf61 C16orf46 C16orf86 C16orf95 C17orf100 C17orf58 C17orf75 C18ORF21 C18orf54 C18orf63 C19orf12 C19orf25 C19orf44 C19orf47 C19orf48P C19orf53 C19orf73 C1D C1GALT1C1 C1orf115
C1orf122 C1orf159 C1orf174 C1orf21 C1orf216 C1orf35 C1orf50 C1orf52 C1orf53 C1orf54 C1orf56 C1orf74 C1orf94 C1QBP C1QL1 C1QL2 C1QL3 C1QL4 C1QTNF1 C1QTNF2 C1QTNF4 C1QTNF5 C1QTNF6 C1QTNF8 C1R
C1RL C1RL-AS1 C1S C20orf141 C20orf96 C21orf58 C21orf91 C21orf91-OT1 C22orf23 C22orf31 C22orf39 C2CD2 C2CD2L C2CD4A C2CD4B C2CD4C C2CD4D C2CD5 C2orf15 C2orf42 C2orf68 C2orf69 C2orf72 C2orf76 C3AR1
C3orf38 C3orf49 C3orf52 C3orf62 C3orf70 C3orf80 C4BPB C4orf33 C4orf36 C4orf46 C4orf51 C5orf15 C5orf22 C5orf24 C5orf34 C5orf46 C5orf52 C5orf63 C6orf118 C6orf120 C6orf132 C6orf141 C6orf52 C6orf62 C6orf89
C7orf25 C7orf57 C8G C8orf33 C8orf34 C8orf44 C8orf44-SGK3 C8orf48 C8orf58 C8orf76 C8orf82 C9orf163 C9orf40 C9orf43 C9orf50 C9orf72 C9orf78 C9orf85 CA11 CA12 CA13 CA14 CA2 CA3 CA5B
CA5BP1 CA7 CA8 CA9 CAAP1 CAB39L CABCOCO1 CABIN1 CABLES1 CABLES2 CABP1 CABYR CACFD1 CACHD1 CACNA1B CACNA1C CACNA1D CACNA1G CACNA1H CACNA1S CACNA2D1 CACNA2D2 CACNA2D3 CACNB1 CACNB2
CACNB4 CACNG1 CACNG2 CACNG4 CACNG6 CACTIN CACTIN-AS1 CACUL1 CACYBP CAD CADM1 CADM2 CADM3 CADM4 CADPS CADPS2 CAGE1 CAHM CALB1 CALB2 CALCA CALCB CALCOCO1 CALCOCO2 CALCRL
CALHM2 CALM1 CALM3 CALR CALR3 CALY CAMK1 CAMK1D CAMK2B CAMK2G CAMK2N1 CAMK2N2 CAMK4 CAMKK1 CAMKK2 CAMKMT CAMLG CAMSAP1 CAMSAP2 CAMTA1 CAMTA2 CAND1 CAND2 CANT1 CANX
CAP1 CAP2 CAPG CAPN1 CAPN10 CAPN15 CAPN5 CAPN7 CAPNS1 CAPRIN2 CAPS2 CAPZA1 CAPZA2 CARD10 CARD19 CARD6 CARD8 CARD9 CARF CARHSP1 CARINH CARM1 CARNMT1 CARS1 CARS2
CASC15 CASC3 CASD1 CASK CASKIN2 CASP2 CASP3 CASP4 CASP6 CASP7 CASP8 CASP8AP2 CASP9 CASQ2 CAST CASZ1 CAT CATSPER2P1 CATSPERD CATSPERE CATSPERG CBARP CBFA2T2 CBFB CBL
CBLB CBLL1 CBLN1 CBLN2 CBLN3 CBR1 CBR3 CBR4 CBS CBX1 CBX2 CBX3P2 CBX4 CBX5 CBX6 CBX7 CBX8 CBY1 CC2D1A CC2D1B CC2D2A CC2D2B CCAR1 CCAR2 CCBE1
CCDC102A CCDC102B CCDC106 CCDC107 CCDC110 CCDC112 CCDC117 CCDC12 CCDC121 CCDC122 CCDC124 CCDC126 CCDC127 CCDC13 CCDC134 CCDC136 CCDC137 CCDC138 CCDC14 CCDC140 CCDC141 CCDC142 CCDC144BP CCDC146 CCDC148
CCDC149 CCDC15 CCDC150 CCDC152 CCDC157 CCDC159 CCDC160 CCDC163 CCDC167 CCDC169 CCDC169-SOHLH2 CCDC170 CCDC171 CCDC174 CCDC175 CCDC177 CCDC178 CCDC18 CCDC180 CCDC181 CCDC183 CCDC184 CCDC185 CCDC186 CCDC198
CCDC22 CCDC24 CCDC25 CCDC28A CCDC28B CCDC3 CCDC32 CCDC34 CCDC38 CCDC39 CCDC42 CCDC43 CCDC47 CCDC51 CCDC57 CCDC59 CCDC6 CCDC61 CCDC62 CCDC63 CCDC66 CCDC68 CCDC69 CCDC7 CCDC71
CCDC71L CCDC73 CCDC77 CCDC78 CCDC8 CCDC82 CCDC83 CCDC85A CCDC85C CCDC86 CCDC87 CCDC88A CCDC88C CCDC89 CCDC9 CCDC92 CCDC93 CCDC97 CCDC9B CCK CCL2 CCL24 CCL26 CCM2 CCNA1
CCNB1 CCNB1IP1 CCNB2 CCNC CCND1 CCND2 CCND3 CCNDBP1 CCNE1 CCNE2 CCNF CCNG1 CCNH CCNI CCNI2 CCNJ CCNJL CCNK CCNL2 CCNO CCNT1 CCNT2 CCNYL1 CCP110 CCPG1
CCR10 CCRL2 CCS CCSAP CCSER1 CCSER2 CCT2 CCT3 CCT4 CCT5 CCT6A CCT6A2P CCT6A3P CCT6B CCT7 CCT8 CCZ1B CD109 CD14 CD151 CD160 CD164 CD180 CD1D CD200
CD24 CD248 CD274 CD2AP CD2BP2 CD302 CD320 CD34 CD38 CD4 CD40 CD46 CD47 CD55 CD58 CD59 CD68 CD70 CD72 CD83 CD8A CD9 CD99L2 CD99P1 CDA
CDADC1 CDAN1 CDC123 CDC14A CDC14B CDC16 CDC20 CDC20B CDC23 CDC25A CDC25C CDC26 CDC27 CDC34 CDC37L1 CDC40 CDC42 CDC42BPA CDC42BPB CDC42BPG CDC42EP2 CDC42EP4 CDC42EP5 CDC42SE1 CDC42SE2
CDC45 CDC5L CDC6 CDC7 CDC73 CDCA2 CDCA3 CDCA4 CDCA5 CDCA7 CDCA7L CDCA8 CDCP1 CDCP2 CDH18 CDH23 CDH24 CDH3 CDH4 CDH6 CDH8 CDHR1 CDHR2 CDIN1 CDIP1
CDIPT CDK10 CDK11A CDK11B CDK12 CDK13 CDK14 CDK15 CDK16 CDK17 CDK18 CDK19 CDK2 CDK20 CDK4 CDK5R1 CDK5R2 CDK5RAP1 CDK5RAP2 CDK5RAP3 CDK7 CDK8 CDK9 CDKAL1 CDKL1
CDKL2 CDKL3 CDKL4 CDKL5 CDKN1C CDKN2A-AS1 CDKN2B CDKN2D CDKN3 CDNF CDO1 CDPF1 CDR2L CDRT15P3 CDS1 CDS2 CDT1 CDV3 CDYL2 CEBPA CEBPD CEBPE CEBPG CEBPZ CECR3
CELF1 CELF3 CELF4 CELF6 CELSR1 CELSR2 CELSR3 CEMIP CEMP1 CENATAC CENPA CENPB CENPBD1P CENPC CENPE CENPF CENPH CENPI CENPK CENPL CENPM CENPN CENPO CENPP CENPQ
CENPS CENPS-CORT CENPU CENPV CENPW CEP104 CEP112 CEP120 CEP126 CEP131 CEP135 CEP15 CEP152 CEP162 CEP164 CEP170 CEP170B CEP19 CEP192 CEP250 CEP290 CEP295 CEP350 CEP41 CEP44
CEP55 CEP57 CEP57L1 CEP63 CEP68 CEP70 CEP72 CEP76 CEP78 CEP83 CEP85 CEP89 CEP97 CEPT1 CERCAM CERK CERKL CERS1 CERS2 CERS5 CERS6 CES2 CETN2 CETN3 CETN4P
CETP CFAP100 CFAP119 CFAP157 CFAP161 CFAP184 CFAP206 CFAP20DC CFAP210 CFAP221 CFAP263 CFAP276 CFAP298 CFAP299 CFAP300 CFAP36 CFAP410 CFAP418 CFAP43 CFAP46 CFAP47 CFAP52 CFAP53 CFAP57 CFAP58
CFAP61 CFAP65 CFAP68 CFAP69 CFAP70 CFAP73 CFAP74 CFAP77 CFAP95 CFAP97 CFAP97D1 CFDP1 CFH CFI CFL1 CFL1P1 CFLAR-AS1 CFP CFTR CGA CGB7 CGGBP1 CGN CGNL1 CGREF1
CGRRF1 CH25H CHAC1 CHAC2 CHAD CHAF1B CHAMP1 CHCHD10 CHCHD2 CHCHD3 CHCHD4 CHCHD5 CHCHD6 CHCHD7 CHCT1 CHD1 CHD1L CHD3 CHD5 CHD6 CHD7 CHD8 CHD9 CHDH CHEK1
CHEK2 CHERP CHFR CHGB CHI3L2 CHIC1 CHKA CHLSN CIMAP2 CIMIP2C CIMIP5 CIMIP6 CIROZ CLBA1 CLMB COA8 COQ8A COQ8B COXFA4L3 CPAP CPLANE1 CRMA CRYBG1 CSTPP1 CYBC1
CYREN CZIB DCPH1 DEMA1 DEPP1 DGLUCY DMAC2 DMAC2L DNAAF19 DNAAF8 DNAAF9 DNAI7 DOCK8-AS1 DORIP1 DRC2 ECRG4 EMSY EPCIP EPCIP-AS1 EPOP ERG28 FAAP100 FAAP20 FAAP24 FAM120A2P
FAM241A FAM241B FERRY3 FIMP1 FIRRM FMC1 FNDC11 FSAF1 GET3 GOLM2 GON7 GPAT3 GPAT4 GPRASP3 GRK2 GRK3 HDHD5-AS1 HDIP1 HIKESHI HOATZ HPF1 HROB IFTAP IHO1 ILRUN
INAVA INSYN1 INTS13 INTS15 JHY KCNJ5-AS1 KICS2 KNL1 KYAT1 KYAT3 LIAT1 LINC01621 LINC02693 LINC02694 LINC02817 LINC02872 LINC02875 LINC02897 LINC02902 LINC02908 LINC02909 LINC02913 LINC02915 LINC03042 LTAP1
LY6S-AS1 MACIR MAIP1 MAPDA MCUB MEIOC METTL26 MICOS13 MIR1915HG MISO1 MIX23 MOSMO MRNIP MTRES1 MTRFR MYG1 NAXD NAXE NCBP3 NDUFAF8 NICOL1 NKAPD1 NOCT NOPCHAP1 ODAD1
ODAD2 ODAD3 ODAPH ODR4 PAK6-AS1 PAXX PCOTH PEAK3 PEX39 PGCKA1 PGGHG PHAF1 PIERCE1 PKD1L1-AS1 POLR1G POPDC1 POPDC1-AS1 PRMT2IP PRXL2C QNG1 QTGAL RAB5IF RBIS REX1BD RIMOC1
RIOX1 RLIG1 RMC1 RMP64 RNF32-DT RPP38-DT RTL10 RTRAF RUSF1 S1PR3 SAMTOR SELENOH SGF29 SHFL SHLD1 SLF1 SLIRP-OT1 SMIM29 SNHG28 SNHG32 SPACA9 SPINDOC SPMIP3 SPMIP4 SPOUT1
SPRING1 STMP1 STUM SVBP TCIM TEDC1 TEDC2 TIMM29 TLE5 TMEM121B TMEM132E-DT TMEM250 TMEM266 TMEM267 TMEM268 TOP6BL TRAPPC14 TRIR TRMO TSLIG2 TWNK UQCC6 VMA22 VPS35L VPS50
VXN WASHC3 WDCP XTBD1 YJU2 YJU2B YWHAH-AS1 ZFTA ZNF22-AS1 ZNG1A ZNG1B ZNG1C ZNG1E
